Organism: Homo sapiens
Source: Enrichr library PFOCR Pathways 2023
Set type: genes read from a pathway figure of a published paper
Resource: https://pfocr.wikipathways.org/

Genes (9):
- XBP1 (X-box binding protein 1)
- APAF1 (apoptotic peptidase activating factor 1)
- MAK (male germ cell associated kinase)
- IRS2 (insulin receptor substrate 2)
- ATF4 (activating transcription factor 4)
- TRAF2 (TNF receptor associated factor 2)
- IRS1 (insulin receptor substrate 1)
- CYP2E1 (cytochrome P450 family 2 subfamily E member 1)
- BCL2 (BCL2 apoptosis regulator)

Set: PMC7155254 F4
Study: PMC7155254
